Organism: Danio rerio
Source: miRecords validated targets

Validated targets (1):
- gata6 (GATA binding protein 6): PMID 19805048

microRNA: dre-miR-145
